Organism: Rattus norvegicus
Source: SMPDB, Enrichment Map gene sets
Note: members projected from human orthologs

Genes (15):
- Aldob (aldolase, fructose-bisphosphate B)
- Bpgm (bisphosphoglycerate mutase)
- Cad (carbamoyl-phosphate synthetase 2, aspartate transcarbamylase, and dihydroorotase)
- Eno1 (enolase 1)
- Fbp2 (fructose-bisphosphatase 2)
- G6pc3 (glucose 6 phosphatase catalytic subunit 3)
- Galm (galactose mutarotase)
- Gapdhs (glyceraldehyde-3-phosphate dehydrogenase, spermatogenic)
- Gpi (glucose-6-phosphate isomerase)
- Mdh2 (malate dehydrogenase 2)
- Mpc1 (mitochondrial pyruvate carrier 1)
- Pank4 (pantothenate kinase 4)
- Pck2 (phosphoenolpyruvate carboxykinase 2 (mitochondrial))
- Slc2a13 (solute carrier family 2 member 13)
- Tpi1l2 (triosephosphate isomerase 1 like 2)

Pathway: Glycogen Storage Disease Type 1A (GSD1A) or Von Gierke Disease
Identifier: SMP0120488
